# peptidyl-serine phosphorylation

Organism: Xenopus laevis
Source: Gene Ontology annotations
Aspect: biological process
Evidence codes: IDA direct assay; IMP mutant phenotype; ISS sequence or structural similarity

The phosphorylation of peptidyl-serine to form peptidyl-O-phospho-L-serine.

Genes annotated directly (5):
- aurka.L (aurora kinase A L homeolog): acts upstream of or within, IMP PMID:10329703; IMP PMID:9454730
- aurka.S (aurora kinase A S homeolog): acts upstream of or within, ISS
- tbk1.L (TANK binding kinase 1 L homeolog): acts upstream of or within, ISS
- nlk.2.S (nemo-like kinase, gene 2 S homeolog): acts upstream of or within, IDA PMID:17785444
- atr.L (ATR serine/threonine kinase L homeolog): acts upstream of or within, IDA PMID:16530042

Identifier: GO:0018105
Parent terms: is a protein phosphorylation
